Organism: Homo sapiens
Source: Enrichr library PFOCR Pathways 2023
Set type: genes read from a pathway figure of a published paper
Resource: https://pfocr.wikipathways.org/

Genes (14):
- IFI204
- IFI207
- IRF3 (interferon regulatory factor 3)
- IFI206
- IFI205
- MNDAL
- IFI203
- IFI203-PS
- IFI211
- IFI208
- IFI209
- IFI214
- TBK1 (TANK binding kinase 1)
- IFI213

Gene set: PMC7969034 F8
Study: PMC7969034
